Gene set: RAD51
Species: Homo sapiens
Database: Harmonizome dataset NURSA Protein-Protein Interactions
Description: RAD51 recombinase. The protein encoded by this gene is a member of the RAD51 protein family. RAD51 family members are highly similar to bacterial RecA and Saccharomyces cerevisiae Rad51, and are known to be involved in the homologous recombination and repair of DNA. This protein can interact with the ssDNA-binding protein RPA and RAD52, and it is thought to play roles in homologous pairing and strand transfer of DNA. This protein is also found to interact with BRCA1 and BRCA2, which may be important for the cellular response to DNA damage. BRCA2 is shown to regulate both the intracellular localization and DNA-binding ability of this protein. Loss of these controls following BRCA2 inactivation may be a key event leading to genomic instability and tumorigenesis. Multiple transcript variants encoding different isoforms have been found for this gene. [provided by RefSeq, Aug 2009] (NCBI Entrez Gene Database, 5888)
Link: http://www.ncbi.nlm.nih.gov/gene/5888
Set type: interacting protein
Association: protein-protein associations by co-occurrence of proteins in complexes recovered using IP-MS
Measurement: protein complex by immuno-precipitation followed by mass spectrometry

Genes (10):
EIF3C, CFAP100, PCBP3, HSPA13, PIK3CA, DNAH5, UBQLN4, PRPH, JAKMIP2, LCN1
